Pathway: D-glycericacidemia pathway
Species: Homo sapiens
Database: Rat Genome Database Pathway Ontology annotations
Description: A very rare autosomal recessive condition resulting from alterations in glycerolipid metabolism due to defects in the glycerate kinase (GLYCTK) gene.
Identifier: PW:0002212
Synonyms: D-glycericacidemia disease pathway
Parent terms: is a inborn error of carbohydrate metabolism pathway
Evidence codes: EXP inferred from experiment

Genes annotated directly: EXP from SMPDB (13):
- AGPAT1 (1-acylglycerol-3-phosphate O-acyltransferase 1)
- AKR1B1 (aldo-keto reductase family 1 member B)
- ALDH3A1 (aldehyde dehydrogenase 3 family member A1)
- DGKA (diacylglycerol kinase alpha)
- GK (glycerol kinase)
- GLYCTK (glycerate kinase)
- GPAM (glycerol-3-phosphate acyltransferase, mitochondrial)
- GPD1 (glycerol-3-phosphate dehydrogenase 1)
- GPD2 (glycerol-3-phosphate dehydrogenase 2)
- LIPC (lipase C, hepatic type)
- LPL (lipoprotein lipase)
- PLPP1 (phospholipid phosphatase 1)
- PLPP2 (phospholipid phosphatase 2)
